Pathway: G protein mediated signaling pathway via Galphas family
Species: Homo sapiens
Database: Rat Genome Database Pathway Ontology annotations
Description: Based on sequence similarity, the Galpha genes have been grouped into four classes. Exchange of GDP to GTP promoted through binding to receptors dissociates the heterotrimeric Galpa/beta/gamma complex. GTP-bound Galpha can then interact with downstream effectors. Lipid modification of Galpha regulates membrane localization and interactions with specific effectors.
Identifier: PW:0000227
Parent terms: is a heterotrimeric G protein mediated signaling pathway
Evidence codes: ISO sequence orthology; ISS sequence or structural similarity; TAS traceable author statement

Genes annotated directly (35):
- AVPR1B (arginine vasopressin receptor 1B): ISO PMID:19047484
- GPER1 (G protein-coupled estrogen receptor 1): TAS PMID:19767412
- RGS7 (regulator of G protein signaling 7): TAS PMID:21303898
- ADRB2 (adrenoceptor beta 2): ISS PMID:10577992
- ADCY2 (adenylate cyclase 2): TAS PMID:18948702
- DRD5 (dopamine receptor D5): TAS PMID:21303898
- MC2R (melanocortin 2 receptor): TAS PMID:20852827
- ADCY7 (adenylate cyclase 7): TAS PMID:18948702
- ADRB1 (adrenoceptor beta 1): ISS PMID:10577992
- MC1R (melanocortin 1 receptor): TAS PMID:20852827
- SNX13 (sorting nexin 13): TAS PMID:17173929
- RGS7BP (regulator of G protein signaling 7 binding protein): TAS PMID:21303898
- ADRB3 (adrenoceptor beta 3): TAS PMID:8011597
- CRHR1 (corticotropin releasing hormone receptor 1): TAS PMID:16484629
- MC4R (melanocortin 4 receptor): TAS PMID:20852827
- LHCGR (luteinizing hormone/choriogonadotropin receptor): ISO PMID:8440169
- GNAL (G protein subunit alpha L): TAS PMID:24144882
- ADCY1 (adenylate cyclase 1): TAS PMID:18948702
- RGS4 (regulator of G protein signaling 4): TAS PMID:21303898
- PTH1R (parathyroid hormone 1 receptor): TAS PMID:19395963; TAS PMID:21777186
- ADCY8 (adenylate cyclase 8): TAS PMID:18948702
- GNAS (GNAS complex locus): TAS PMID:14624682; TAS PMID:18948702; ISO PMID:15297467; 3 more
- ADCY9 (adenylate cyclase 9): TAS PMID:18948702
- DRD1 (dopamine receptor D1): TAS PMID:21303898
- ADCY5 (adenylate cyclase 5): TAS PMID:18948702; TAS PMID:26468202; ISO PMID:17010343
- ADCY3 (adenylate cyclase 3): TAS PMID:18948702
- ADCY6 (adenylate cyclase 6): TAS PMID:18948702; ISO PMID:15579502; ISO PMID:17010343
- RGS2 (regulator of G protein signaling 2): TAS PMID:21303898
- AVPR2 (arginine vasopressin receptor 2): TAS PMID:14624682
- RGS9 (regulator of G protein signaling 9): TAS PMID:21303898
- ADCY4 (adenylate cyclase 4): TAS PMID:18948702
- MC3R (melanocortin 3 receptor): TAS PMID:20852827
- MC5R (melanocortin 5 receptor): TAS PMID:20852827
- CRHR2 (corticotropin releasing hormone receptor 2): TAS PMID:16484629
- GCGR (glucagon receptor): ISO PMID:17010343
